# regulation of cell shape

Organism: Candida albicans SC5314
Source: Gene Ontology annotations
Aspect: biological process
Evidence codes: IBA biological aspect of ancestor; IEA electronic annotation

Any process that modulates the surface configuration of a cell.

Genes annotated directly (2):
- SAC7 (Sac7p): acts upstream of or within, IEA
- RAC1 (Rho family GTPase): involved in, IBA

Further genes annotated to more specific terms (16):
- CAALFM_C103470CA (putative serine/threonine protein kinase)
- CST20 (mitogen-activated protein kinase kinase kinase kinase)
- CAALFM_C703480WA (Arf family guanine nucleotide exchange factor)
- CDC24 (Rho family guanine nucleotide exchange factor)
- CKA1 (casein kinase 2 catalytic subunit)
- CDC42 (Rho family GTPase)
- RAS1 (Ras family GTPase)
- PKC1 (protein kinase C)
- KIN2 (serine/threonine protein kinase)
- SOG2 (Sog2p)
- CAS4 (Cas4p)
- ARC18 (Arc18p)
- BEM1 (phosphatidylinositol-3-phosphate-binding protein)
- CBK1 (serine/threonine protein kinase)
- RHO1 (Rho family GTPase)
- MOB2 (Mob2p)

Identifier: GO:0008360
Parent terms: is a regulation of cell morphogenesis; is a regulation of biological quality
Child terms with annotated genes: regulation of direction of cell growth (2); establishment or maintenance of cell polarity regulating cell shape (6); regulation of establishment or maintenance of cell polarity regulating cell shape (9)
